# Cerebral artery atherosclerosis

Organism: Homo sapiens
Source: Human Phenotype Ontology gene annotations

The formation of the formation of fibrofatty lesions in the wall of an artery located in the brain.

Genes with this phenotype in their diseases (6):
- ABCG8 (ATP binding cassette subfamily G member 8): Homozygous familial hypercholesterolemia (ORPHA:391665, frequent)
- APOB (apolipoprotein B): Homozygous familial hypercholesterolemia (ORPHA:391665, frequent)
- LDLRAP1 (low density lipoprotein receptor adaptor protein 1): Homozygous familial hypercholesterolemia (ORPHA:391665, frequent)
- ABCG5 (ATP binding cassette subfamily G member 5): Homozygous familial hypercholesterolemia (ORPHA:391665, frequent)
- PCSK9 (proprotein convertase subtilisin/kexin type 9): Homozygous familial hypercholesterolemia (ORPHA:391665, frequent)
- LDLR (low density lipoprotein receptor): Homozygous familial hypercholesterolemia (ORPHA:391665, frequent)

Identifier: HP:0007201
Parent terms: is a Atherosclerosis; is a Abnormal cerebral artery morphology
